Organism: Homo sapiens
Source: Probes & Drugs

Targets (4):
- MC1R (melanocortin 1 receptor): cellular pActivity 5.82
- MC3R (melanocortin 3 receptor): cellular pActivity 5.7
- MC4R (melanocortin 4 receptor): cellular pActivity 8.33
- MC5R (melanocortin 5 receptor): cellular pActivity 6.57

Compound: PD084860
